Organism: Homo sapiens
Source: HGNC gene groups

Members (1):
- SLC40A1

Gene group: Solute carrier family 40 (SLC40)
References: PMID:23506870.
Identifier: HGNC group 2190
Parent terms: subgroup of Solute carrier families (SLC)
